Glyceraldehyde-3-phosphate dehydrogenase (GAPDH)
Therapeutic Target Database, clinical trial target

Gene: GAPDH
Synonyms: Peptidyl-cysteine S-nitrosylase GAPDH; OK/SW-cl.12; GAPD; D-glyceraldehyde-3-phosphate dehydrogenase; CDABP0047
Class: Aldehyde/oxo donor oxidoreductase
EC number: EC 1.2.1.12
Function: Participates in nuclear events including transcription, RNA transport, DNA replication and apoptosis. Nuclear functions are probably due to the nitrosylase activity that mediates cysteine S-nitrosylation of nuclear target proteins such as SIRT1, HDAC2 and PRKDC. Modulates the organization and assembly of the cytoskeleton. Facilitates the CHP1-dependent microtubule and membrane associations through its ability to stimulate the binding of CHP1 to microtubules. Glyceraldehyde-3-phosphate dehydrogenase is a key enzyme in glycolysis that catalyzes the first step of the pathway by converting D-glyceraldehyde 3-phosphate (G3P) into 3-phospho-D-glyceroyl phosphate. Component of the GAIT (gamma interferon-activated inhibitor of translation) complex which mediates interferon-gamma-induced transcript-selective translation inhibition in inflammation processes. Upon interferon-gamma treatment assembles into the GAIT complex which binds to stem loop-containing GAIT elements in the 3'-UTR of diverse inflammatory mRNAs (such as ceruplasmin) and suppresses their translation. Has both glyceraldehyde-3-phosphate dehydrogenase and nitrosylase activities, thereby playing a role in glycolysis and nuclear functions, respectively.

Drugs by highest clinical status
Phase 2: Omigapil (modulator)
Investigative: Saframycin A (binder)
